GO0010595 positive regulation of endothelial cell migration
Mus musculus, miEAA, miRWalk GO mature

microRNAs (15):
mmu-let-7b-5p, mmu-miR-106b-5p, mmu-miR-124-3p, mmu-miR-150-5p, mmu-miR-15a-5p, mmu-miR-16-5p, mmu-miR-17-5p, mmu-miR-181a-5p, mmu-miR-20a-5p, mmu-miR-20b-5p, mmu-miR-340-5p, mmu-miR-34b-5p, mmu-miR-362-5p, mmu-miR-370-3p, mmu-miR-93-5p
